Organism: Homo sapiens
Source: Human Protein Atlas (part 2 of 2)

Genes, continued:
- MGST3: (cell type enhanced, 2677.3 nCPM)
- MICALL1: (cell type enhanced, 69.9 nCPM)
- MIEN1 (migration and invasion enhancer 1): (cell type enhanced, 341.9 nCPM)
- MLF2: (cell type enhanced, 489.0 nCPM)
- MLLT1: (cell type enhanced, 1341.2 nCPM)
- MMADHC: (cell type enhanced, 288.7 nCPM)
- MMP14: (cell type enhanced, 131.0 nCPM)
- MMP15: (cell type enhanced, 53.3 nCPM)
- MOB4: (cell type enhanced, 452.8 nCPM)
- MORC4: (cell type enhanced, 325.4 nCPM)
- MPDU1: (cell type enhanced, 199.5 nCPM)
- MPP1 (MAGUK p55 scaffold protein 1): (cell type enhanced, 518.1 nCPM)
- MRGPRX1: (group enriched, 6.8 nCPM)
- MRPL10: (cell type enhanced, 84.5 nCPM)
- MRPL15: (cell type enhanced, 251.2 nCPM)
- MRPL27: (cell type enhanced, 316.4 nCPM)
- MRPL49: (cell type enhanced, 142.4 nCPM)
- MSX2: (cell type enhanced, 263.3 nCPM)
- MTHFS: (cell type enhanced, 352.2 nCPM)
- MTMR11: (cell type enhanced, 35.3 nCPM)
- MTNR1B: (cell type enhanced, 6.8 nCPM)
- MVK: (cell type enhanced, 71.4 nCPM)
- MVP: (cell type enhanced, 391.2 nCPM)
- MYDGF (myeloid derived growth factor): (cell type enhanced, 731.7 nCPM)
- MYL12B: (cell type enhanced, 1684.7 nCPM)
- MYLIP (myosin regulatory light chain interacting protein): (cell type enhanced, 671.2 nCPM)
- NAA11: (cell type enhanced, 31.9 nCPM)
- NAB2: (cell type enhanced, 61.8 nCPM)
- NAGA (alpha-N-acetylgalactosaminidase): (cell type enhanced, 65.7 nCPM)
- NAGK: (cell type enhanced, 342.6 nCPM)
- NCSTN: (cell type enhanced, 183.2 nCPM)
- NDUFA6: (cell type enhanced, 638.1 nCPM)
- NECTIN3 (nectin cell adhesion molecule 3): (cell type enhanced, 348.2 nCPM)
- NECTIN4: (cell type enhanced, 571.5 nCPM)
- NEURL1: (cell type enhanced, 240.5 nCPM)
- NFE2L3: (cell type enhanced, 940.7 nCPM)
- NFYB: (cell type enriched, 486.0 nCPM)
- NHSL1 (NHS like 1): (cell type enhanced, 677.8 nCPM)
- NKIRAS2: (cell type enhanced, 77.6 nCPM)
- NLRP2 (NLR family pyrin domain containing 2): (cell type enhanced, 16.5 nCPM)
- NOS3: (group enriched, 28.5 nCPM)
- NOTO: (cell type enhanced, 1.2 nCPM)
- NPB: (cell type enhanced, 160.9 nCPM)
- NPSR1: (cell type enhanced, 13.3 nCPM)
- NR1H2: (cell type enhanced, 191.0 nCPM)
- NRBF2: (cell type enhanced, 390.9 nCPM)
- NRBP1: (cell type enhanced, 248.8 nCPM)
- NRK (Nik related kinase): (cell type enhanced, 177.2 nCPM)
- NUCB2: (cell type enhanced, 1906.4 nCPM)
- NXF1: (cell type enhanced, 152.9 nCPM)
- NXPH4: (cell type enhanced, 34.9 nCPM)
- NXT2: (cell type enhanced, 33.1 nCPM)
- OCEL1: (cell type enhanced, 137.0 nCPM)
- ODAPH: (cell type enhanced, 34.6 nCPM)
- OLR1 (oxidized low density lipoprotein receptor 1): (group enriched, 572.1 nCPM)
- OPHN1: (cell type enhanced, 848.7 nCPM)
- OPN3: (cell type enhanced, 187.2 nCPM)
- OR2F1: (group enriched, 5.9 nCPM)
- OR52E5: (cell type enhanced, 8.3 nCPM)
- OR56A3: (cell type enhanced, 2.4 nCPM)
- ORMDL2 (ORMDL sphingolipid biosynthesis regulator 2): (cell type enhanced, 189.1 nCPM)
- OTUB1: (cell type enhanced, 233.2 nCPM)
- OVOL1: (cell type enhanced, 392.4 nCPM)
- P2RX4: (cell type enhanced, 205.0 nCPM)
- P2RY6: (cell type enhanced, 478.3 nCPM)
- P4HB (prolyl 4-hydroxylase subunit beta): (cell type enhanced, 1193.1 nCPM)
- PAGE4: (group enriched, 9302.1 nCPM)
- PAPOLA: (cell type enhanced, 1282.5 nCPM)
- PAPPA2: (cell type enhanced, 232.3 nCPM)
- PAQR9: (cell type enhanced, 65.2 nCPM)
- PCBP1: (cell type enhanced, 804.4 nCPM)
- PCDH11X (protocadherin 11 X-linked): (cell type enhanced, 277.3 nCPM)
- PCOLCE2 (procollagen C-endopeptidase enhancer 2): (cell type enhanced, 382.6 nCPM)
- PCTP (phosphatidylcholine transfer protein): (cell type enhanced, 84.8 nCPM)
- PDCD4: (cell type enhanced, 1127.9 nCPM)
- PDHB: (cell type enhanced, 176.2 nCPM)
- PDIA3: (cell type enhanced, 1401.4 nCPM)
- PDLIM2 (PDZ and LIM domain 2): (cell type enhanced, 7.3 nCPM)
- PEF1: (cell type enhanced, 209.2 nCPM)
- PEG10: (cell type enhanced, 2986.8 nCPM)
- PEG3: (cell type enhanced, 23.3 nCPM)
- PGAP6: (cell type enhanced, 77.2 nCPM)
- PGBD2: (cell type enhanced, 38.6 nCPM)
- PGF: (group enriched, 2809.4 nCPM)
- PGM2: (cell type enhanced, 121.4 nCPM)
- PGRMC2: (cell type enhanced, 371.3 nCPM)
- PHF23: (cell type enhanced, 93.8 nCPM)
- PHF5A: (cell type enhanced, 127.0 nCPM)
- PHLDA2: (cell type enhanced, 6857.9 nCPM)
- PHLDB3 (pleckstrin homology like domain family B member 3): (cell type enhanced, 116.4 nCPM)
- PIGH: (cell type enhanced, 97.4 nCPM)
- PIK3C2A: (cell type enhanced, 729.7 nCPM)
- PIM3: (cell type enhanced, 458.3 nCPM)
- PIP4P1: (cell type enhanced, 204.0 nCPM)
- PISD: (cell type enhanced, 279.0 nCPM)
- PITPNA: (cell type enhanced, 382.0 nCPM)
- PKIB: (cell type enhanced, 1108.2 nCPM)
- PLA2G15: (cell type enhanced, 57.5 nCPM)
- PLAAT3 (phospholipase A and acyltransferase 3): (cell type enhanced, 336.9 nCPM)
- PLAC1: (cell type enhanced, 17.9 nCPM)
- PLCXD1: (cell type enhanced, 48.4 nCPM)
- PLEKHF1: (cell type enhanced, 48.4 nCPM)
- PLIN2 (perilipin 2): (cell type enhanced, 2942.9 nCPM)
- PLIN3: (cell type enhanced, 255.2 nCPM)
- PMAIP1: (cell type enhanced, 442.0 nCPM)
- PMPCA: (cell type enhanced, 126.4 nCPM)
- PMVK: (cell type enhanced, 290.3 nCPM)
- PNCK: (cell type enhanced, 79.1 nCPM)
- PNP: (cell type enhanced, 732.4 nCPM)
- PNPLA2 (patatin like domain 2, triacylglycerol lipase): (cell type enhanced, 216.0 nCPM)
- POMP: (cell type enhanced, 1163.8 nCPM)
- POP7: (cell type enhanced, 153.0 nCPM)
- PPARD: (cell type enhanced, 371.1 nCPM)
- PPIB: (cell type enhanced, 1390.2 nCPM)
- PPP1CA: (cell type enhanced, 475.0 nCPM)
- PPP1R13L: (cell type enhanced, 247.5 nCPM)
- PPP4C: (cell type enhanced, 497.0 nCPM)
- PRDX6: (cell type enhanced, 1280.1 nCPM)
- PREB: (cell type enhanced, 94.4 nCPM)
- PRELID1: (cell type enhanced, 1028.6 nCPM)
- PRKCZ: (group enriched, 1824.2 nCPM)
- PROB1 (proline rich basic protein 1): (cell type enhanced, 5.0 nCPM)
- PRR9: (group enriched, 23.9 nCPM)
- PRSS16: (cell type enhanced, 34.6 nCPM)
- PRSS8: (cell type enhanced, 689.0 nCPM)
- PSG1: (cell type enriched, 286.4 nCPM)
- PSG11: (cell type enriched, 213.2 nCPM)
- PSG2: (cell type enriched, 1085.6 nCPM)
- PSG3: (cell type enriched, 2112.6 nCPM)
- PSG4: (cell type enriched, 732.4 nCPM)
- PSG5: (cell type enriched, 1020.0 nCPM)
- PSG6 (pregnancy specific beta-1-glycoprotein 6): (cell type enriched, 592.1 nCPM)
- PSG7: (cell type enriched, 174.7 nCPM)
- PSG8: (cell type enriched, 70.5 nCPM)
- PSG9: (cell type enriched, 329.1 nCPM)
- PSMA3: (cell type enhanced, 493.5 nCPM)
- PSMA7: (cell type enhanced, 1048.3 nCPM)
- PSMB1 (proteasome 20S subunit beta 1): (cell type enhanced, 1444.8 nCPM)
- PSMB2: (cell type enhanced, 529.7 nCPM)
- PSMB3: (cell type enhanced, 531.5 nCPM)
- PSMB4: (cell type enhanced, 321.6 nCPM)
- PSMB5: (cell type enhanced, 483.9 nCPM)
- PSMB6: (cell type enhanced, 740.4 nCPM)
- PSMB7: (cell type enhanced, 597.3 nCPM)
- PSMC2: (cell type enhanced, 288.3 nCPM)
- PSMC3: (cell type enhanced, 439.9 nCPM)
- PSMC4: (cell type enhanced, 322.1 nCPM)
- PSMC5 (proteasome 26S subunit, ATPase 5): (cell type enhanced, 459.9 nCPM)
- PSMD11: (cell type enhanced, 410.6 nCPM)
- PSMD13: (cell type enhanced, 249.8 nCPM)
- PSMD2: (cell type enhanced, 289.4 nCPM)
- PSMD3: (cell type enhanced, 331.1 nCPM)
- PSMD4: (cell type enhanced, 505.5 nCPM)
- PSMD6: (cell type enhanced, 362.9 nCPM)
- PSMD7: (cell type enhanced, 819.3 nCPM)
- PSMD8: (cell type enhanced, 665.6 nCPM)
- PTDSS1: (cell type enhanced, 125.2 nCPM)
- PTGES: (cell type enhanced, 317.6 nCPM)
- PTPN21: (cell type enhanced, 192.1 nCPM)
- PTTG1IP: (cell type enhanced, 470.5 nCPM)
- PWWP2B: (cell type enhanced, 66.6 nCPM)
- QPRT: (cell type enhanced, 218.7 nCPM)
- RAB11A (RAB11A, member RAS oncogene family): (cell type enhanced, 1451.7 nCPM)
- RAB11B: (cell type enhanced, 244.3 nCPM)
- RAB1A: (cell type enhanced, 1104.5 nCPM)
- RAB24: (cell type enhanced, 40.9 nCPM)
- RAB9A: (cell type enhanced, 502.8 nCPM)
- RABGGTA: (cell type enhanced, 51.6 nCPM)
- RAD1: (cell type enhanced, 103.2 nCPM)
- RAI14: (cell type enhanced, 571.7 nCPM)
- RAP2C: (cell type enhanced, 85.8 nCPM)
- RASA1: (cell type enhanced, 1493.0 nCPM)
- RBBP7: (cell type enhanced, 621.2 nCPM)
- RBM42: (cell type enhanced, 517.1 nCPM)
- RBM47: (cell type enhanced, 1575.8 nCPM)
- RBM8A: (cell type enhanced, 335.4 nCPM)
- RBMS1: (cell type enhanced, 899.4 nCPM)
- RBX1: (cell type enhanced, 788.8 nCPM)
- RCE1: (cell type enhanced, 65.6 nCPM)
- RCOR2: (cell type enhanced, 6.5 nCPM)
- REEP4: (cell type enhanced, 118.2 nCPM)
- REEP5: (cell type enhanced, 613.7 nCPM)
- RER1: (cell type enhanced, 612.2 nCPM)
- REXO2: (cell type enhanced, 374.4 nCPM)
- RFK: (cell type enhanced, 164.6 nCPM)
- RGPD1: (cell type enhanced, 55.9 nCPM)
- RGPD2 (RANBP2 like and GRIP domain containing 2): (cell type enhanced, 57.1 nCPM)
- RHBDF1: (cell type enhanced, 40.9 nCPM)
- RHOBTB1: (cell type enhanced, 1918.9 nCPM)
- RLN2: (cell type enhanced, 15.6 nCPM)
- RNASEH2C: (cell type enhanced, 249.6 nCPM)
- RPIA: (cell type enhanced, 244.8 nCPM)
- RPN2 (ribophorin II): (cell type enhanced, 802.1 nCPM)
- RPS6KA4: (cell type enhanced, 48.0 nCPM)
- RPS6KA5: (cell type enhanced, 632.6 nCPM)
- RRAGC: (cell type enhanced, 107.1 nCPM)
- RRBP1: (cell type enhanced, 721.5 nCPM)
- RRP7A: (cell type enhanced, 135.5 nCPM)
- RTN2 (reticulon 2): (cell type enhanced, 138.0 nCPM)
- S100P: (cell type enhanced, 3446.9 nCPM)
- SACK1D: (group enriched, 261.4 nCPM)
- SAP18 (Sin3A associated protein 18): (cell type enhanced, 1064.4 nCPM)
- SAR1A (secretion associated Ras related GTPase 1A): (cell type enhanced, 308.9 nCPM)
- SCAP: (cell type enhanced, 320.3 nCPM)
- SCYL1: (cell type enhanced, 196.1 nCPM)
- SDC1: (cell type enhanced, 467.4 nCPM)
- SDF2: (cell type enhanced, 272.3 nCPM)
- SDHC: (cell type enhanced, 299.0 nCPM)
- SDK2: (cell type enhanced, 86.9 nCPM)
- SECISBP2L: (cell type enriched, 1821.1 nCPM)
- SELENOT: (cell type enhanced, 611.2 nCPM)
- SEM1: (cell type enhanced, 1051.8 nCPM)
- SEMA3B: (cell type enhanced, 153.7 nCPM)
- SEMA3G: (cell type enhanced, 8.8 nCPM)
- SEMA4C: (cell type enhanced, 44.4 nCPM)
- SEMA6A: (cell type enhanced, 835.3 nCPM)
- SERINC2: (cell type enhanced, 496.4 nCPM)
- SERP1: (cell type enhanced, 1232.5 nCPM)
- SERPINB12: (cell type enhanced, 3.3 nCPM)
- SERPINB9: (cell type enhanced, 464.7 nCPM)
- SERPINE1 (serpin family E member 1): (cell type enhanced, 1606.5 nCPM)
- SERTAD3 (SERTA domain containing 3): (cell type enhanced, 223.3 nCPM)
- SGK1: (cell type enhanced, 732.6 nCPM)
- SGSH: (cell type enhanced, 33.7 nCPM)
- SGTA: (cell type enhanced, 130.5 nCPM)
- SH2B2: (cell type enhanced, 82.1 nCPM)
- SH2D5: (cell type enhanced, 7.3 nCPM)
- SH3BP5: (cell type enhanced, 298.8 nCPM)
- SH3GLB2: (cell type enhanced, 192.5 nCPM)
- SH3TC2 (SH3 domain and tetratricopeptide repeats 2): (cell type enhanced, 75.9 nCPM)
- SIAH1: (cell type enhanced, 1086.9 nCPM)
- SIAH2: (cell type enhanced, 471.4 nCPM)
- SIGLEC6: (group enriched, 427.6 nCPM)
- SIN3B: (cell type enhanced, 226.8 nCPM)
- SIRAL2 (SIR2 antiphage like 2): (cell type enhanced, 147.1 nCPM)
- SLC10A3: (cell type enhanced, 118.7 nCPM)
- SLC12A4: (cell type enhanced, 81.3 nCPM)
- SLC13A4: (group enriched, 1148.6 nCPM)
- SLC16A3: (cell type enhanced, 884.7 nCPM)
- SLC19A1: (cell type enhanced, 444.1 nCPM)
- SLC19A2: (cell type enhanced, 361.1 nCPM)
- SLC19A3: (cell type enhanced, 310.5 nCPM)
- SLC1A6 (solute carrier family 1 member 6): (cell type enhanced, 58.1 nCPM)
- SLC22A11: (group enriched, 2300.3 nCPM)
- SLC25A1: (cell type enhanced, 138.8 nCPM)
- SLC25A35: (cell type enhanced, 27.1 nCPM)
- SLC25A5: (cell type enhanced, 1854.7 nCPM)
- SLC25A6: (cell type enhanced, 1867.0 nCPM)
- SLC26A2: (group enriched, 1034.7 nCPM)
- SLC29A3 (solute carrier family 29 member 3): (cell type enhanced, 35.8 nCPM)
- SLC2A1 (solute carrier family 2 member 1): (cell type enhanced, 2979.0 nCPM)
- SLC30A2: (cell type enhanced, 117.1 nCPM)
- SLC35A2: (cell type enhanced, 59.7 nCPM)
- SLC35B4: (cell type enhanced, 122.2 nCPM)
- SLC38A9 (solute carrier family 38 member 9): (cell type enhanced, 1294.4 nCPM)
- SLC3A2: (cell type enhanced, 1124.0 nCPM)
- SLC40A1: (group enriched, 3638.1 nCPM)
- SLC43A2: (cell type enhanced, 102.1 nCPM)
- SLC49A4: (cell type enhanced, 589.0 nCPM)
- SLC4A2: (group enriched, 127.0 nCPM)
- SLC52A1: (cell type enriched, 1054.1 nCPM)
- SLC52A3: (cell type enhanced, 80.2 nCPM)
- SLC5A6: (cell type enhanced, 302.3 nCPM)
- SLC66A1: (cell type enhanced, 83.2 nCPM)
- SLC67A1: (cell type enhanced, 142.0 nCPM)
- SLC68A1: (cell type enhanced, 58.4 nCPM)
- SLC6A2: (cell type enhanced, 9.8 nCPM)
- SLC6A4: (cell type enhanced, 146.7 nCPM)
- SLC6A8 (solute carrier family 6 member 8): (cell type enhanced, 124.6 nCPM)
- SLC7A5: (cell type enhanced, 203.2 nCPM)
- SLC7A6: (cell type enhanced, 186.6 nCPM)
- SMAGP: (cell type enhanced, 901.2 nCPM)
- SMIM13: (cell type enhanced, 94.7 nCPM)
- SMIM43: (cell type enhanced, 5.9 nCPM)
- SMPDL3A: (cell type enhanced, 133.8 nCPM)
- SMS: (cell type enhanced, 1123.6 nCPM)
- SMUG1: (cell type enhanced, 115.3 nCPM)
- SNRPB2: (cell type enhanced, 487.7 nCPM)
- SOCS1: (cell type enhanced, 85.1 nCPM)
- SOD3: (cell type enhanced, 270.9 nCPM)
- SOWAHD: (cell type enhanced, 9.5 nCPM)
- SOX14: (cell type enhanced, 3.2 nCPM)
- SP6: (cell type enhanced, 108.3 nCPM)
- SPAG7: (cell type enhanced, 272.2 nCPM)
- SPATA2: (cell type enhanced, 40.1 nCPM)
- SPDYC: (cell type enhanced, 5.8 nCPM)
- SPDYE2: (cell type enhanced, 140.5 nCPM)
- SPG21: (cell type enhanced, 235.0 nCPM)
- SPINT1: (cell type enhanced, 2062.9 nCPM)
- SPIRE2: (cell type enhanced, 147.9 nCPM)
- SPTLC3: (cell type enhanced, 126.5 nCPM)
- SQLE: (cell type enhanced, 354.0 nCPM)
- SRA1: (cell type enhanced, 240.8 nCPM)
- SRP68 (signal recognition particle 68): (cell type enhanced, 208.6 nCPM)
- SSR2: (cell type enhanced, 678.3 nCPM)
- ST3GAL4: (group enriched, 1341.6 nCPM)
- STEEP1: (cell type enhanced, 56.8 nCPM)
- STIP1: (cell type enhanced, 263.8 nCPM)
- STRA8: (cell type enhanced, 3.8 nCPM)
- STRAP: (cell type enhanced, 396.6 nCPM)
- STS: (cell type enhanced, 207.4 nCPM)
- STX5: (cell type enhanced, 318.5 nCPM)
- SUSD2: (cell type enhanced, 32.3 nCPM)
- SVEP1: (cell type enhanced, 609.6 nCPM)
- SWSAP1: (cell type enhanced, 32.0 nCPM)
- SYDE1: (group enriched, 194.8 nCPM)
- SYNE4: (cell type enhanced, 43.6 nCPM)
- SYT7: (cell type enhanced, 103.9 nCPM)
- TAC3: (cell type enhanced, 22.6 nCPM)
- TACC2: (cell type enhanced, 1526.8 nCPM)
- TAX1BP1: (cell type enhanced, 1082.7 nCPM)
- TBC1D17: (cell type enhanced, 88.8 nCPM)
- TBPL1: (cell type enhanced, 324.4 nCPM)
- TBX3: (cell type enhanced, 843.3 nCPM)
- TCAF1 (TRPM8 channel associated factor 1): (cell type enhanced, 37.8 nCPM)
- TCEAL9: (cell type enhanced, 911.9 nCPM)
- TCL1B (TCL1 family AKT coactivator B): (group enriched, 2.5 nCPM)
- TDRP: (cell type enhanced, 506.4 nCPM)
- TEAD3: (cell type enhanced, 268.4 nCPM)
- TENM3: (cell type enhanced, 1526.6 nCPM)
- TEX30: (cell type enhanced, 176.0 nCPM)
- TFAP2A (transcription factor AP-2 alpha): (cell type enhanced, 884.2 nCPM)
- TFAP2C: (cell type enhanced, 129.3 nCPM)
- TFEB: (cell type enhanced, 138.8 nCPM)
- TFPI: (cell type enhanced, 1286.4 nCPM)
- TFPI2: (cell type enhanced, 2540.6 nCPM)
- TFRC: (cell type enhanced, 710.3 nCPM)
- TGM2: (cell type enhanced, 453.5 nCPM)
- THOC6: (cell type enhanced, 80.5 nCPM)
- TIFA (TRAF interacting protein with forkhead associated domain): (cell type enhanced, 120.6 nCPM)
- TIGD2: (cell type enhanced, 49.1 nCPM)
- TIMM10B: (cell type enhanced, 2.6 nCPM)
- TIMM17A (translocase of inner mitochondrial membrane 17A): (cell type enhanced, 371.0 nCPM)
- TIMM8A: (cell type enhanced, 48.9 nCPM)
- TIMMDC1: (cell type enhanced, 218.3 nCPM)
- TINAGL1: (group enriched, 2158.0 nCPM)
- TINCR: (cell type enhanced, 698.0 nCPM)
- TLK1: (cell type enhanced, 720.1 nCPM)
- TLL2 (tolloid like 2): (cell type enhanced, 17.4 nCPM)
- TLR3: (cell type enhanced, 28.5 nCPM)
- TMBIM1: (cell type enhanced, 368.5 nCPM)
- TMC1: (cell type enhanced, 81.9 nCPM)
- TMED1: (cell type enhanced, 174.1 nCPM)
- TMED9: (cell type enhanced, 1001.8 nCPM)
- TMEM115: (cell type enhanced, 107.0 nCPM)
- TMEM150A: (cell type enhanced, 151.1 nCPM)
- TMEM150C: (cell type enhanced, 205.2 nCPM)
- TMEM214: (cell type enhanced, 84.6 nCPM)
- TMEM33: (cell type enhanced, 207.5 nCPM)
- TMEM37: (cell type enhanced, 154.1 nCPM)
- TMEM39B (transmembrane protein 39B): (cell type enhanced, 55.8 nCPM)
- TMEM40: (cell type enhanced, 1099.7 nCPM)
- TMEM69 (transmembrane protein 69): (cell type enhanced, 72.3 nCPM)
- TMPRSS13: (cell type enhanced, 25.4 nCPM)
- TMUB2: (cell type enhanced, 118.7 nCPM)
- TNFAIP1: (cell type enhanced, 93.2 nCPM)
- TNFAIP8: (cell type enhanced, 669.0 nCPM)
- TNFRSF21: (cell type enhanced, 274.7 nCPM)
- TNIP2: (cell type enhanced, 120.3 nCPM)
- TOM1: (cell type enhanced, 381.5 nCPM)
- TOP1: (cell type enhanced, 1442.3 nCPM)
- TOR2A: (cell type enhanced, 60.4 nCPM)
- TOX4: (cell type enhanced, 379.9 nCPM)
- TP53RK: (cell type enhanced, 115.1 nCPM)
- TPI1: (cell type enhanced, 1737.9 nCPM)
- TRAPPC14: (cell type enhanced, 20.2 nCPM)
- TRAPPC3: (cell type enhanced, 237.6 nCPM)
- TREML2: (cell type enhanced, 21.5 nCPM)
- TRIM11: (cell type enhanced, 73.6 nCPM)
- TRIML2: (cell type enhanced, 15.4 nCPM)
- TRIP6: (cell type enhanced, 143.2 nCPM)
- TRIR: (cell type enhanced, 725.8 nCPM)
- TRPV2: (cell type enhanced, 24.4 nCPM)
- TSG101: (cell type enhanced, 407.1 nCPM)
- TTC7B: (cell type enhanced, 382.1 nCPM)
- TUSC3: (cell type enhanced, 1403.9 nCPM)
- TXNL1: (cell type enhanced, 476.9 nCPM)
- UBALD1: (cell type enhanced, 154.3 nCPM)
- UBASH3B: (cell type enhanced, 303.9 nCPM)
- UBE2A: (cell type enhanced, 696.7 nCPM)
- UBE2B: (cell type enhanced, 1179.8 nCPM)
- UBE2I: (cell type enhanced, 496.7 nCPM)
- UCHL3: (cell type enhanced, 186.3 nCPM)
- UCP1: (cell type enhanced, 3.0 nCPM)
- UFC1: (cell type enhanced, 551.7 nCPM)
- UFD1: (cell type enhanced, 221.6 nCPM)
- UMPS: (cell type enhanced, 139.8 nCPM)
- UNC13D: (cell type enhanced, 76.1 nCPM)
- UNC50: (cell type enhanced, 196.2 nCPM)
- USP27X: (cell type enhanced, 26.3 nCPM)
- USP43: (cell type enhanced, 334.7 nCPM)
- USP5: (cell type enhanced, 69.3 nCPM)
- VAMP7: (cell type enhanced, 95.4 nCPM)
- VAMP8: (cell type enhanced, 1028.0 nCPM)
- VAV3 (vav guanine nucleotide exchange factor 3): (cell type enhanced, 778.3 nCPM)
- VCF1: (cell type enhanced, 416.1 nCPM)
- VCP: (cell type enhanced, 721.2 nCPM)
- VGLL1: (group enriched, 2022.1 nCPM)
- VGLL3: (cell type enhanced, 261.5 nCPM)
- VPS26A: (cell type enhanced, 331.2 nCPM)
- VSIR: (cell type enhanced, 843.7 nCPM)
- VWA1: (cell type enhanced, 314.9 nCPM)
- WIPI1: (cell type enhanced, 223.7 nCPM)
- WNT7A: (cell type enhanced, 218.7 nCPM)
- XAGE2: (group enriched, 1648.8 nCPM)
- XAGE3: (group enriched, 3075.2 nCPM)
- XKR8: (cell type enhanced, 19.2 nCPM)
- XRCC2 (X-ray repair cross complementing 2): (cell type enhanced, 20.1 nCPM)
- YIPF1: (cell type enhanced, 168.4 nCPM)
- YIPF2: (cell type enhanced, 250.1 nCPM)
- YIPF3: (cell type enhanced, 316.1 nCPM)
- YIPF6: (cell type enhanced, 404.9 nCPM)
- YPEL5: (cell type enhanced, 538.4 nCPM)
- YTHDF2: (cell type enhanced, 317.2 nCPM)
- ZAN: (cell type enhanced, 22.4 nCPM)
- ZFAT: (cell type enhanced, 547.3 nCPM)
- ZFPL1: (cell type enhanced, 82.4 nCPM)
- ZFYVE19: (cell type enhanced, 67.0 nCPM)
- ZMAT2: (cell type enhanced, 249.2 nCPM)
- ZNF114: (cell type enhanced, 52.6 nCPM)
- ZNF165: (cell type enhanced, 133.4 nCPM)
- ZNF211: (cell type enhanced, 31.1 nCPM)
- ZNF354B: (cell type enhanced, 66.7 nCPM)
- ZNF385A: (cell type enhanced, 140.7 nCPM)
- ZNF488: (cell type enhanced, 42.9 nCPM)
- ZNF554: (cell type enhanced, 23.8 nCPM)
- ZNF593: (cell type enhanced, 282.6 nCPM)
- ZNF626: (cell type enhanced, 6.6 nCPM)
- ZNF672: (cell type enhanced, 93.4 nCPM)
- ZNF697 (zinc finger protein 697): (cell type enhanced, 48.4 nCPM)
- ZNF703: (cell type enriched, 569.4 nCPM)
- ZNF730: (cell type enhanced, 29.1 nCPM)
- ZNF750: (cell type enhanced, 81.1 nCPM)
- ZNF761 (zinc finger protein 761): (cell type enhanced, 69.3 nCPM)
- ZNF813: (cell type enhanced, 30.2 nCPM)
- ZNF823: (cell type enhanced, 84.8 nCPM)
- ZNF845: (cell type enhanced, 19.3 nCPM)
- ZNG1A (Zn regulated GTPase metalloprotein activator 1A): (cell type enhanced, 150.2 nCPM)
- ZSCAN4: (cell type enhanced, 2.6 nCPM)

Gene class: Elevated expression in Syncytiotrophoblasts (cell type)
